# optic nerve formation

Organism: Danio rerio
Source: Gene Ontology annotations
Aspect: biological process
Evidence codes: IDA direct assay

The process that gives rise to the optic nerve. This process pertains to the initial formation of a structure from unspecified parts. The sensory optic nerve originates from the bipolar cells of the retina and conducts visual information to the brainstem. The optic nerve exits the back of the eye in the orbit, enters the optic canal, and enters the central nervous system at the optic chiasm (crossing) where the nerve fibers become the optic tract just prior to entering the hindbrain.

Genes annotated directly (1):
- klf6a (KLF transcription factor 6a): acts upstream of or within, IDA PMID:20123021

Identifier: GO:0021634
Parent terms: is a cranial nerve formation; part of optic nerve morphogenesis
